# HEC6

Organism: Homo sapiens
Source: Harmonizome dataset CCLE Cell Line Gene CNV Profiles
Set type: cell line
Association: gene-cell line associations by copy number variation of gene across cell lines
Measurement: copy number variation by microarray

cell line derived from endometrium (Cancer Cell Line Encyclopedia)

High copy number (70):
PRAMEF4, PRAMEF10, CHST11, CLEC18A, LOC642366, LOC649330, HNRNPCL1, SHLD2, MCHR1, ISL1, LOC390705, MIR4766, ST13, DNAJB7, MIR5095, PRAMEF2, MIR548AE2, XPNPEP3, SLC25A17, MRTFA, LPA, MIR1972-1, MIR1972-2, PDXDC2P-NPIPB14P, EMB,
PARP8, MRGPRX1, ZFP36L1, RAD51B, DPY19L2P1, TTC28, WDHD1, SOCS4, DPEP1, SNORD68, SPG7, CPNE7, RPL13, RPTOR, PPIP5K1, LIN28B-AS1, AFDN-DT, POPDC3, POPDC1-AS1, POPDC1, DACT2, AMD1, LINC01558, RBM33, PREP,
HACE1, LIN28B, SNX3, RPF2, GTF3C6, GPR6, SCML4, SMOC2, GSTM2P1, DDO, METTL24, SLC16A10, RWDD1, ARMC2, GRIK2, SESN1, CEP57L1, NR2E1, HDAC2, THBS2

Low copy number (292):
HLA-H, LINC00486, UAP1, MIPEPP3, NSG1, LOC100506083, RAB10, ATP1B4, LOC400736, SMIM12, CCDC122, LINC00847, HEIH, MGAT1, ZFP62, SLC12A1, EDIL3, POSTN, LINC00547, LINC00299, MIR765, LRRC71, ARHGEF11, MAGEC1, AKR1C4,
DENND5A, PRAMEF15, EHMT1, PRAMEF9, PRAMEF14, PEAR1, SUSD4, LRRC70, DNAJC25, DNAJC25-GNG10, CLIC5, VCAN, NFATC2, SPON1, ACTN2, IPO11, BAIAP2-DT, TRPC4, FANCB, MOSPD2, PCYT1B, LINC00971, BICD1, GEMIN8, LINC01203,
GS1-600G8.3, ATXN3L, FAM9C, INE2, ZRSR2, CA5B, CLSTN2, GPC5, EGFL6, RAB9A, TRAPPC2, TMSB4X, TLR7, MSL3, HCCS, CCDC102B, GLRA2, BMX, CA5BP1, AP1S2, SCARNA9L, EIF1AX, RPS6KA3, MAP7D2, MIR23C,
PDHA1, OFD1, TCEANC, AMELX, ASB11, ACE2, CLTRN, GRPR, LOC729609, CBLL2, YY2, MBTPS2, SMPX, PHEX-AS1, KLHL34, CNKSR2, VEGFD, PIGA, BCLAF3, PARD3, SAT1, CXorf58, SUPT20HL2, ZFX, ZFX-AS1,
EIF2S3, SUPT20HL1, PRDX4, LINC00102, CD99, CD99P1, PHEX, SMS, NALF1, VCX3A, TUSC3, PTCHD1, APOO, KLHL15, DDX53, ASMT, DHRSX, AKAP17A, ZBED1, P2RY8, ASMTL, CRLF2, CSF2RA, MIR3690, IL3RA,
SLC25A6, ASMTL-AS1, GPM6B, PPP4R3C, PHKA2-AS1, PHKA2, MAGEB6, MIR4770, FAM9A, FAM9B, VCX3B, ASTN2, LOC100288814, DCAF8L1, MAGEB10, ASB9, RS1, CDKL5, BEND2, SCML1, RBBP7, TXLNG, MAGEB18, VENTXP1, LPAR6,
SHOX, STS, PRSS3P2, BAIAP2, PPP2R2B, MIR548AX, S100G, PDK3, ACOT9, ARSH, DCAF8L2, SCML2, RAI2, PPEF1, MIR4768, SYAP1, SH3KBP1, LOC389906, TLR8, TLR8-AS1, ARSL, ARSD, TNS3, MXRA5, LINC01546,
GPR143, SCARNA23, ARX, NHS, REPS2, MAP3K15, MIR651, CTPS2, ANOS1, NCOR1P1, LOC100134868, POLA1, MIR663A, MIR663AHG, CST7, PRPS2, ACSS1, VCX2, GGTLC1, PRKX, CST8, CST13P, FAM182B, ADGRG2, NANP,
ZNF337, CST2, NXT1, NINL, CSTL1, CST4, CST9, CST3, VSX1, APMAP, LOC284798, ENTPD6, FLJ33581, GINS1, NKX2-2, CST1, GZF1, NAPB, CD93, LINC00656, FAM182A, CST11, MID1, ARSF, PAX1,
TRG-AS1, NKX2-4, XRN2, ABHD12, GVINP1, MRPL17, THBD, SSTR4, CHGB, SEL1L2, NDUFAF5, ESF1, LOC643406, PYGB, CST5, PROKR2, PCNA-AS1, PCNA, TMEM230, WWC3, BTBD3, TRMT6, TPP1, DCHS1, TAF10,
MIR3192, POLR3F, RBBP9, SEC23B, LOC284788, SMIM26, LINC00261, GPCPD1, CST9L, SNAP25, ANKEF1, ISM1-AS1, LAMP5, KIZ, LINC01432, LINC01433, ADRA1D, HAO1, TMX4, BMP2, NLGN4X, SLC23A2, PRND, PRNT, PRNP,
CRLS1, LRRN4, MCM8, LINC00851, DZANK1, KAT14, ZNF133, PET117, SCP2D1, LOC100270804, LINC00652, SHLD1, LINC00658, JAG1, MKKS, LOC339593, ISM1
